TMIGD1 (Homo sapiens): relations recorded in MSigDB transcription factor motif sets

TMIGD1 has its expression controlled by ETS2; FOXO4; LEF1; LHX3; MEIS1; PITX2; STAT6; VDR; VSX1.